Organism: Arabidopsis thaliana
Source: Gene Ontology annotations
Aspect: biological process
Evidence codes: IBA biological aspect of ancestor; IGI genetic interaction; IMP mutant phenotype

Genes annotated directly (6):
- CDKB2;1 (cyclin-dependent kinase B2;1): acts upstream of or within, IMP PMID:18223038 | involved in, IBA
- CDKB2;2 (cyclin-dependent kinase B2;2): acts upstream of or within, IMP PMID:18223038 | involved in, IBA
- CYC3B (mitotic-like cyclin 3B from Arabidopsi): acts upstream of or within, IGI with CYCA2;3, CYCA2;4 PMID:21772250
- CYCA2;3 (CYCLIN A2;3): acts upstream of or within, IGI with CYCA2;4, CYC3B PMID:21772250
- CYCA2;4 (Cyclin A2;4): acts upstream of or within, IGI with CYCA2;3, CYC3B PMID:21772250
- HUB1 (histone mono-ubiquitination 1): acts upstream of or within, IMP PMID:17329565

Further genes annotated to more specific terms (14):
AT1G77620, AT2G40430, AT3G02860, AT5G52950, AT5G63690, ATRAD17, BARD1, BRCA1, COP13, COP8, CSN5A, CSN5B, MRE11, NBS1

GO term: regulation of G2/M transition of mitotic cell cycle
Any signaling pathway that modulates the activity of a cell cycle cyclin-dependent protein kinase to modulate the switch from G2 phase to M phase of the mitotic cell cycle.
Identifier: GO:0010389
Synonyms: regulation of mitotic entry
Parent terms: is a regulation of mitotic cell cycle phase transition; is a regulation of cell cycle G2/M phase transition
Regulates: regulates G2/M transition of mitotic cell cycle
Child terms with annotated genes: positive regulation of G2/M transition of mitotic cell cycle (5); negative regulation of G2/M transition of mitotic cell cycle (9)
